dynactin binding
Homo sapiens, Gene Ontology annotations

Binding to a dynactin complex; a large protein complex that activates dynein-based motor activity.

Identifier: GO:0034452
Parent terms: is a cytoskeletal protein binding
Aspect: molecular function
Evidence codes: IBA biological aspect of ancestor; IDA direct assay; IEA electronic annotation; IPI physical interaction; ISS sequence or structural similarity; TAS traceable author statement

Genes annotated directly (14):
- BBS4 (Bardet-Biedl syndrome 4): enables, IDA PMID:15107855
- BICD1 (BICD cargo adaptor 1): enables, IDA PMID:12447383; IPI with DCTN2, DCTN1 PMID:17139249; IBA
- BICD2 (BICD cargo adaptor 2): enables, ISS; IBA; IEA
- BICDL1 (BICD family like cargo adaptor 1): enables, ISS
- GSK3B (glycogen synthase kinase 3 beta): enables, IPI with DCTN2, DCTN1 PMID:17139249
- HOOK3 (hook microtubule tethering protein 3): enables, IDA PMID:27482052
- HTT (huntingtin): enables, IPI with DCTN1 PMID:18922795
- MAPT (microtubule associated protein tau): enables, TAS PMID:26363795
- PAFAH1B1 (platelet activating factor acetylhydrolase 1b regulatory subunit 1): enables, ISS PMID:11056532
- RUFY3 (RUN and FYVE domain containing 3): enables, IDA PMID:35314674
- RUFY4 (RUN and FYVE domain containing 4): enables, IDA PMID:35314674
- SNX5 (sorting nexin 5): enables, IDA PMID:19619496; IBA
- SNX6 (sorting nexin 6): enables, IDA PMID:19619496; IBA
- SPTBN5 (spectrin beta, non-erythrocytic 5): enables, IDA PMID:23704327
